# tubulopathy

Organism: Homo sapiens
Source: Harmonizome dataset GeneRIF Biological Term Annotations
Set type: biological term
Association: gene-biological term associations from literature-supported statements describing functions of genes
Measurement: association by literature curation

Genes (8):
- KCNJ10 (potassium inwardly rectifying channel subfamily J member 10)
- SLC12A1 (solute carrier family 12 member 1)
- IGKC (immunoglobulin kappa constant)
- TWNK (twinkle mtDNA helicase)
- SLC2A2 (solute carrier family 2 member 2)
- CLCN5 (Cl-/H+ antiporter 5)
- MRPS22 (mitochondrial ribosomal protein S22)
- IGK (immunoglobulin kappa locus)
